# PMC6547541-13059 2019 1713 MOESM2 ESM.xlsx-PageRank DN-Unnamed 102

Organism: Homo sapiens
Source: Enrichr library Rummagene signatures
Set type: gene sets mined from supplementary tables of open-access papers
Resource: https://rummagene.com/

Labelled down (12):
MYBL2, NFKBIB, NME1-NME2, NME2, NME2P1, PLA2G10, RBM15B, SMO, SUB1, TRIM62, UBXN2A, ZFHX3

Study: PMC6547541
